Organism: Bos taurus
Source: Gene Ontology annotations
Aspect: molecular function
Evidence codes: IEA electronic annotation

Genes annotated directly (1):
- SI (sucrase-isomaltase): enables, IEA

GO term: sucrose alpha-glucosidase activity
Catalysis of the reaction: sucrose + H2O = alpha-D-glucose + beta-D-fructose.
Identifier: GO:0004575
Synonyms: sucrose alpha-D-glucohydrolase activity
Parent terms: is a beta-fructofuranosidase activity; is a alpha-glucosidase activity
